Organism: Homo sapiens
Source: Enrichr library Reactome 2022
Set type: genes taking part in a curated pathway
Resource: https://reactome.org/download-data

Genes (28):
CRK, CRKL, DOCK7, GRB2, ITGA2, ITGA3, ITGB1, LAMA1, LAMA2, LAMA4, LAMA5, LAMB1, LAMB3, LAMC1, LAMC2, LAMC3, LMNB2, PIGU, PTK2, RAP1A, RAP1B, RAPGEF1, RNASE1, RNMT, SOS1,
SRC, TNS3, TNS4

Set: MET Promotes Cell Motility R-HSA-8875878
